GO Biological Process Annotations 2015
Organism: Homo sapiens
Source: Harmonizome

## sa node cell action potential
An action potential that occurs in a sinoatrial node cardiac muscle cell. (Gene Ontology, GO_0086015)
Genes: ANK2, GJA5, HCN4, SCN3B, SCN5A

## hair follicle maturation
A developmental process, independent of morphogenetic (shape) change, that is required for a hair follicle to attain its fully functional state. (Gene Ontology, GO_0048820)
Genes: ERCC2, RBPJ

## response to symbiotic bacterium
Any process that results in a change in state or activity of a cell or an organism (in terms of movement, secretion, enzyme production, gene expression, etc.) as a result of a stimulus from a symbiotic bacterium, a bacterium living in close physical association with another organism. (Gene Ontology, GO_0009609)
Genes: GPX1, GPX2

## antimicrobial peptide secretion
The regulated release of an antimicrobial peptide from a cell or a tissue. Such peptides may have protective properties against bacteria, fungi, viruses, or protozoa. (Gene Ontology, GO_0002776)
Genes: MMP7

## rhythmic excitation
Any process involved in the generation of rhythmic, synchronous excitatory synaptic inputs in a neural circuit. (Gene Ontology, GO_0043179)
Genes: CHAT, EDN1

## centromeric sister chromatid cohesion
The cell cycle process in which the sister chromatids of a replicated chromosome are joined along the length of the centromeric region of the chromosome. (Gene Ontology, GO_0070601)
Genes: NAA50, SGO2

## pilomotor reflex
The reflex process in which the arrectores pilorum (hair follicle) muscles contract and cause the hair to stand erect. (Gene Ontology, GO_0097195)
Genes: ADRA1A, HPN, NPNT

## mannose biosynthetic process
The chemical reactions and pathways resulting in the formation of mannose, the aldohexose manno-hexose, the C-2 epimer of glucose. (Gene Ontology, GO_0019307)
Genes: PMM1, PMM2

## positive regulation of triglyceride catabolic process
Any process that increases the frequency, rate, or extent of the chemical reactions and pathways resulting in the breakdown of triglyceride. (Gene Ontology, GO_0010898)
Genes: AADAC, ABHD5, APOA1, APOA5, APOC2, PNPLA2

## anoikis
Apoptosis triggered by inadequate or inappropriate adherence to substrate e.g. after disruption of the interactions between normal epithelial cells and the extracellular matrix. (Gene Ontology, GO_0043276)
Genes: BMF, DAPK2, E2F1, STK11, TFDP1

## siderophore transport
The directed movement of siderophores, low molecular weight Fe(III)-chelating substances, into, out of or within a cell, or between cells, by means of some agent such as a transporter or pore. (Gene Ontology, GO_0015891)
Genes: ASIC3, LCN2, SLC22A17

## arginine biosynthetic process via ornithine
The chemical reactions and pathways resulting in the formation of arginine (2-amino-5-guanidinopentanoic acid) via the intermediate compound ornithine. (Gene Ontology, GO_0042450)
Genes: ASL, OTC

## mitochondrial trna modification
The covalent alteration of one or more nucleotides within a mitochondrial tRNA molecule to produce a mitochondrial tRNA molecule with a sequence that differs from that coded genetically. (Gene Ontology, GO_0070900)
Genes: MTO1, TRMT61B

## fibroblast apoptotic process
Any apoptotic process in a fibroblast, a connective tissue cell which secretes an extracellular matrix rich in collagen and other macromolecules. (Gene Ontology, GO_0044346)
Genes: BAK1, MYC

## regulation of muscle filament sliding speed
Any process that modulates the velocity of muscle filament sliding. (Gene Ontology, GO_0032972)
Genes: TNNC1

## regulation of phosphate transport
Any process that modulates the frequency, rate or extent of phosphate transport. Phosphate transport is the directed movement of phosphate into, out of or within a cell, or between cells, by means of some agent such as a transporter or pore. (Gene Ontology, GO_0010966)
Genes: CRY2, FGF23, ROS1, SFRP4, SLC34A1

## lipoxin b4 biosynthetic process
The chemical reactions and pathways resulting in the formation of lipoxin B4. Lipoxin B4 is a C20 hydroxy fatty acid having (5S)-, (14R)- and (15S)-hydroxy groups as well as (6E)- (8Z)-, (10E)- and (12E)-double bonds. (Gene Ontology, GO_2001306)
Genes: ALOX12

## negative regulation of spindle checkpoint
Any process that decreases the rate, frequency, or extent of the spindle checkpoint, a cell cycle checkpoint that delays the metaphase/anaphase transition until the spindle is correctly assembled and oriented, and chromosomes are attached to the spindle. (Gene Ontology, GO_0090233)
Genes: AURKA

## regulation of neuronal signal transduction
Any process that modulates the frequency, rate or extent of neuronal signal transduction. (Gene Ontology, GO_1902847)
Genes: CLU

## positive regulation of sperm motility
Any process that activates or increases the frequency, rate or extent of sperm motility. (Gene Ontology, GO_1902093)
Genes: PGAM4, RNASE10

## sphinganine biosynthetic process
The chemical reactions and pathways resulting in the formation of sphinganine, D-erythro-2-amino-1,3-octadecanediol. (Gene Ontology, GO_0046511)
Genes: SPTLC1, SPTLC2

## iron assimilation
A process in which iron is solubilized and transported into a cell. (Gene Ontology, GO_0033212)
Genes: LTF

## gamma-aminobutyric acid biosynthetic process
The chemical reactions and pathways resulting in the formation of gamma-aminobutyric acid (GABA, 4-aminobutyrate), an amino acid which acts as a neurotransmitter in some organisms. (Gene Ontology, GO_0009449)
Genes: GAD1, SLC1A3

## regulation of semaphorin-plexin signaling pathway
Any process that modulates the frequency, rate or extent of semaphorin-plexin signaling pathway. (Gene Ontology, GO_2001260)
Genes: HAND2

## cortisol secretion
The regulated release of cortisol, a steroid hormone that in humans is the major circulating hormone of the cortex, or outer layer, of the adrenal gland. (Gene Ontology, GO_0043400)
Genes: GHRL

## linear element assembly
The cell cycle process in which a proteinaceous scaffold, related to the synaptonemal complex, is assembled in association with S. pombe chromosomes during meiotic prophase. (Gene Ontology, GO_0030999)
Genes: RAD21L1, REC8

## negative regulation of collagen catabolic process
Any process that decreases the rate, frequency or extent of collagen catabolism. Collagen catabolism is the proteolytic chemical reactions and pathways resulting in the breakdown of collagen in the extracellular matrix. (Gene Ontology, GO_0010711)
Genes: CST3

## retinal cell apoptotic process
Any apoptotic process in a retinal cell. (Gene Ontology, GO_1990009)
Genes: BAX, GDF6

## protein initiator methionine removal
The protein modification process in which the translation-initiating methionine or formylmethionine residue is removed from a protein. (Gene Ontology, GO_0070084)
Genes: METAP1, METAP1D, METAP2

## response to fungicide
Any process that results in a change in state or activity of a cell or an organism (in terms of movement, secretion, enzyme production, gene expression, etc.) as a result of a fungicide stimulus. Fungicides are chemicals used to kill fungi. (Gene Ontology, GO_0060992)
Genes: CYP11A1, CYP17A1, GRIN1, STAR

